GO term: sterol metabolic process
Species: Arabidopsis thaliana
Database: Gene Ontology annotations
Description: The chemical reactions and pathways involving sterols, steroids with one or more hydroxyl groups and a hydrocarbon side-chain in the molecule.
Identifier: GO:0016125
Synonyms: sterol metabolism
Parent terms: is a steroid metabolic process
Child terms with annotated genes: sterol biosynthetic process (32); sterol catabolic process (2)
Aspect: biological process
Evidence codes: IBA biological aspect of ancestor; IEA electronic annotation; IMP mutant phenotype

Genes annotated directly (10):
- AT5G24750 (UDP-Glycosyltransferase superfamily protein): involved in, IBA
- HYD1 (C-8,7 sterol isomerase): involved in, IEA
- SGT (UDP-Glycosyltransferase superfamily protein): acts upstream of or within, IMP PMID:19641030 | involved in, IBA; IEA
- ASAT1 (acyl-CoA sterol acyl transferase 1): involved in, IBA
- ARV1 (ARV1 family protein): acts upstream of or within, IMP PMID:16725371
- LOI1 (Pentatricopeptide repeat (PPR) superfamily protein): acts upstream of or within, IMP PMID:17213228
- UGT80B1 (UDP-Glycosyltransferase superfamily protein): acts upstream of or within, IMP PMID:19641030 | involved in, IBA; IEA
- ARV2 (Arv1-like protein): acts upstream of or within, IMP PMID:16725371
- AACT1: involved in, IBA
- ACAT2 (acetoacetyl-CoA thiolase 2): acts upstream of or within, IMP PMID:22332816 | involved in, IBA

Further genes annotated to more specific terms (32):
SQE2, CYP710A2, SMT2, ATR1, AT4G22755, ATR2, FK, DWF5, AT3G02590, CYP710A4, CYP710A1, SQS1, SMT3, CYP51G1, AT5G24155, SQP1, SQS2, SMT1, STE1, CPI1, SQE3, SQE6, SMO2-1, SMO1-2, SMO2-2,
SMO1-1, CBR, SQP2, XF1, HMG2, PSAT1, HMG1
